Pygoscelis adeliae: curated Gene Ontology annotations
Source: UniProt-GOA
Evidence codes: ISS sequence or structural similarity

DNA binding, bending (molecular function, GO:0008301)
- AS28_00339 (High mobility group protein B3): enables, ISS
- AS28_02385 (HMG box domain-containing protein): enables, ISS

DNA-binding transcription factor binding (molecular function, GO:0140297)
- AS28_05298 (c-SKI SMAD4-binding domain-containing protein): enables, ISS
- AS28_14612 (Eukaryotic translation initiation factor 4E): enables, ISS

G protein-coupled photoreceptor activity (molecular function, GO:0008020)
- AS28_09656 (G-protein coupled receptors family 1 profile domain-containing protein): enables, ISS

G protein-coupled receptor activity (molecular function, GO:0004930)
- AS28_01041 (G-protein coupled receptors family 1 profile domain-containing protein): enables, ISS

RNA polymerase II cis-regulatory region sequence-specific DNA binding (molecular function, GO:0000978)
- AS28_01969 (Nuclear respiratory factor 1 NLS/DNA-binding dimerisation domain-containing protein): enables, ISS

all-trans-retinyl-ester hydrolase, 11-cis retinol forming activity (molecular function, GO:0052885)
- AS28_09851 (Retinoid isomerohydrolase): enables, ISS

alpha-actinin binding (molecular function, GO:0051393)
- AS28_08436 (Alpha-actinin-1): enables, ISS

aralkylamine N-acetyltransferase activity (molecular function, GO:0004059)
- AS28_12957 (Serotonin N-acetyltransferase): enables, ISS (occurs in pineal body)

bubble DNA binding (molecular function, GO:0000405)
- AS28_02385: enables, ISS

calcium ion binding (molecular function, GO:0005509)
- AS28_14965 (Troponin C, slow skeletal and cardiac muscles): enables, ISS

carbon monoxide binding (molecular function, GO:0070025)
- AS28_12543 (Myoglobin): enables, ISS

cardiolipin binding (molecular function, GO:1901612)
- AS28_09851: enables, ISS

choline O-acetyltransferase activity (molecular function, GO:0004102)
- AS28_08806 (Choline O-acetyltransferase): enables, ISS

core promoter sequence-specific DNA binding (molecular function, GO:0001046)
- AS28_02257 (Aryl hydrocarbon receptor repressor): enables, ISS

enzyme binding (molecular function, GO:0019899)
- AS28_14612: enables, ISS

eukaryotic initiation factor 4G binding (molecular function, GO:0031370)
- AS28_14612: enables, ISS

four-way junction DNA binding (molecular function, GO:0000400)
- AS28_00339: enables, ISS
- AS28_02385: enables, ISS

nuclear estrogen receptor activity (molecular function, GO:0030284)
- AS28_00562 (Estrogen receptor): enables, ISS

nuclear receptor activity (molecular function, GO:0004879)
- AS28_02802 (Aryl hydrocarbon receptor): enables, ISS
- THRA (Thyroid hormone receptor alpha): enables, ISS

oxygen binding (molecular function, GO:0019825)
- AS28_12543: enables, ISS

peptide hormone binding (molecular function, GO:0017046)
- AS28_01041: enables, ISS

phosphatidylcholine binding (molecular function, GO:0031210)
- AS28_09851: enables, ISS

phosphatidylinositol-4,5-bisphosphate phospholipase C activity (molecular function, GO:0004435)
- AS28_01671 (Phosphoinositide phospholipase C): enables, ISS

phosphatidylserine binding (molecular function, GO:0001786)
- AS28_09851: enables, ISS

protein domain specific binding (molecular function, GO:0019904)
- AS28_05298: enables, ISS

protein heterodimerization activity (molecular function, GO:0046982)
- AS28_02257: enables, ISS

protein homodimerization activity (molecular function, GO:0042803)
- AS28_07482 (Rhodopsin): enables, ISS
- AS28_08436: enables, ISS
- AS28_05298: enables, ISS
- AS28_01969: enables, ISS

receptor ligand activity (molecular function, GO:0048018)
- AS28_00902 (Somatotropin): enables, ISS

sequence-specific DNA binding (molecular function, GO:0043565)
- AS28_05298: enables, ISS

supercoiled DNA binding (molecular function, GO:0097100)
- AS28_02385: enables, ISS

thyroid hormone binding (molecular function, GO:0070324)
- THRA: enables, ISS

transcription corepressor activity (molecular function, GO:0003714)
- AS28_06007 (Histone deacetylase 3): enables, ISS

transmembrane signaling receptor activity (molecular function, GO:0004888)
- AS28_01041: enables, ISS

tyrosine 3-monooxygenase activity (molecular function, GO:0004511)
- AS28_03427 (Tyrosine 3-monooxygenase): enables, ISS

vinculin binding (molecular function, GO:0017166)
- AS28_08436: enables, ISS

voltage-gated monoatomic ion channel activity (molecular function, GO:0005244)
- AS28_10973 (Tyrosine-protein kinase receptor): enables, ISS

DNA geometric change (biological process, GO:0032392)
- AS28_00339: involved in, ISS
- AS28_02385: involved in, ISS

activation of GTPase activity (biological process, GO:0090630)
- AS28_06902 (Syndecan): involved in, ISS

calcium-mediated signaling (biological process, GO:0019722)
- AS28_01041: involved in, ISS

cellular response to light stimulus (biological process, GO:0071482)
- AS28_09656: involved in, ISS

chondrocyte development (biological process, GO:0002063)
- AS28_14603 (receptor protein serine/threonine kinase): involved in, ISS

courtship behavior (biological process, GO:0007619)
- AS28_03427: involved in, ISS

endochondral bone morphogenesis (biological process, GO:0060350)
- AS28_14603: involved in, ISS
- AS28_03256 (Bone morphogenetic protein receptor type-2): involved in, ISS

epithelial to mesenchymal transition involved in endocardial cushion formation (biological process, GO:0003198)
- AS28_01328 (Ribosome receptor lysine/proline rich domain-containing protein): involved in, ISS

grooming behavior (biological process, GO:0007625)
- AS28_03427: involved in, ISS

light absorption (biological process, GO:0016037)
- AS28_07482: involved in, ISS

mRNA stabilization (biological process, GO:0048255)
- AS28_00565 (Glucagon / GIP / secretin / VIP family domain-containing protein): involved in, ISS

mesenchyme migration (biological process, GO:0090131)
- AS28_04464 (Actin, aortic smooth muscle): involved in, ISS

muscle cell proliferation (biological process, GO:0033002)
- AS28_06098 (Growth/differentiation factor 8): involved in, ISS

negative regulation of DNA-templated transcription (biological process, GO:0045892)
- AS28_02257: involved in, ISS
- AS28_05298: involved in, ISS

negative regulation of apoptotic process (biological process, GO:0043066)
- AS28_00902: involved in, ISS

negative regulation of appetite (biological process, GO:0032099)
- AS28_00590 (Glucagon / GIP / secretin / VIP family domain-containing protein): involved in, ISS

negative regulation of chondrocyte proliferation (biological process, GO:1902731)
- AS28_14603: involved in, ISS

negative regulation of gene expression (biological process, GO:0010629)
- AS28_06482 (Hepatocyte growth factor): involved in, ISS (occurs in skeletal muscle satellite cell); involved in, ISS
- AS28_00902: involved in, ISS

negative regulation of myoblast proliferation (biological process, GO:2000818)
- AS28_06098: involved in, ISS

negative regulation of satellite cell differentiation (biological process, GO:1902725)
- AS28_06482: involved in, ISS
- AS28_06098: involved in, ISS
- AS28_04978 (Glypican-1): involved in, ISS
- AS28_06902: involved in, ISS

negative regulation of skeletal muscle satellite cell proliferation (biological process, GO:1902723)
- AS28_06098: involved in, ISS
- AS28_04978: involved in, ISS
- AS28_06902: involved in, ISS

oviduct epithelium development (biological process, GO:0035846)
- AS28_00902: involved in, ISS

phototransduction, visible light (biological process, GO:0007603)
- AS28_09656: involved in, ISS

positive regulation of DNA-templated transcription (biological process, GO:0045893)
- AS28_02802: involved in, ISS

positive regulation of cartilage development (biological process, GO:0061036)
- AS28_14603: involved in, ISS
- AS28_03256: involved in, ISS

positive regulation of gene expression (biological process, GO:0010628)
- AS28_06482: involved in, ISS (occurs in skeletal muscle satellite cell); involved in, ISS
- AS28_04464: involved in, ISS (has input UniProtKB:E1C3A6)
- AS28_00902: involved in, ISS
- AS28_00562: involved in, ISS

positive regulation of protein localization to plasma membrane (biological process, GO:1903078)
- AS28_06902: involved in, ISS

positive regulation of protein phosphorylation (biological process, GO:0001934)
- AS28_06482: involved in, ISS (occurs in skeletal muscle satellite cell)

positive regulation of protein tyrosine kinase activity (biological process, GO:0061098)
- AS28_06902: involved in, ISS

positive regulation of skeletal muscle satellite cell differentiation (biological process, GO:1902726)
- AS28_04978: involved in, ISS

positive regulation of skeletal muscle satellite cell proliferation (biological process, GO:1902724)
- AS28_06482: involved in, ISS
- AS28_04978: involved in, ISS

prolactin secretion (biological process, GO:0070459)
- AS28_00565: involved in, ISS

protein homotrimerization (biological process, GO:0070207)
- AS28_07482: involved in, ISS

protein sumoylation (biological process, GO:0016925)
- AS28_03254 (Small ubiquitin-related modifier): involved in, ISS

proteoglycan biosynthetic process (biological process, GO:0030166)
- AS28_14603: involved in, ISS
- AS28_03256: involved in, ISS

regulation of dendrite extension (biological process, GO:1903859)
- AS28_10973: involved in, ISS

regulation of protein localization to plasma membrane (biological process, GO:1903076)
- AS28_06902: involved in, ISS

response to antibiotic (biological process, GO:0046677)
- AS28_02141 (Histidine kinase/HSP90-like ATPase domain-containing protein): involved in, ISS

response to cold (biological process, GO:0009409)
- AS28_04017 (Heat shock 70 kDa protein): involved in, ISS
- AS28_02141: involved in, ISS
- AS28_03220 (60 kDa heat shock protein, mitochondrial): involved in, ISS

response to growth hormone (biological process, GO:0060416)
- AS28_03427: involved in, ISS (occurs in brain)
- AS28_08806: involved in, ISS (occurs in cholinergic neuron; occurs in spinal cord)

response to heat (biological process, GO:0009408)
- AS28_04017: involved in, ISS
- AS28_02141: involved in, ISS
- AS28_00691 (Glucocorticoid receptor): involved in, ISS

response to xenobiotic stimulus (biological process, GO:0009410)
- AS28_02802: involved in, ISS

sarcomere organization (biological process, GO:0045214)
- AS28_08436: involved in, ISS (occurs in skeletal muscle myoblast)

skeletal muscle fiber development (biological process, GO:0048741)
- AS28_08436: involved in, ISS (occurs in skeletal muscle myoblast)

skeletal muscle satellite cell migration (biological process, GO:1902766)
- AS28_06902: involved in, ISS
- AS28_04387 (Rho-related GTP-binding protein RhoC): involved in, ISS

social behavior (biological process, GO:0035176)
- AS28_03427: involved in, ISS

vocalization behavior (biological process, GO:0071625)
- AS28_03427: involved in, ISS

wound healing, spreading of cells (biological process, GO:0044319)
- AS28_06902: involved in, ISS
- AS28_04387: involved in, ISS

axon (cellular component, GO:0030424)
- AS28_09656: located in, ISS
- AS28_04203 (Neuronal acetylcholine receptor subunit alpha-7): located in, ISS (part of midbrain; part of diencephalic nucleus; part of neuropil)
- AS28_07092 (Neuronal acetylcholine receptor subunit alpha-7): located in, ISS (part of midbrain; part of diencephalic nucleus; part of neuropil)

bicellular tight junction (cellular component, GO:0005923)
- AS28_08436: located in, ISS

brush border (cellular component, GO:0005903)
- AS28_05959 (Vinculin): located in, ISS

cell body (cellular component, GO:0044297)
- AS28_04464: located in, ISS (part of mesenchymal stem cell)

cell leading edge (cellular component, GO:0031252)
- AS28_08436: located in, ISS
- AS28_08249 (Cysteine and glycine-rich protein 1): located in, ISS

cytoplasm (cellular component, GO:0005737)
- AS28_00776 (Aquaporin-5): located in, ISS (part of crypt of Lieberkuhn of jejunum)
- AS28_03427: located in, ISS (part of adrenal medulla)
- AS28_04464: located in, ISS (part of mesenchymal stem cell)
- AS28_02141: located in, ISS
- AS28_04203: located in, ISS (part of midbrain; part of diencephalic nucleus; part of neuropil)
- AS28_14612: located in, ISS
- AS28_02802: located in, ISS
- AS28_07092: located in, ISS (part of midbrain; part of diencephalic nucleus; part of neuropil)
- AS28_08249: located in, ISS
- AS28_00691: located in, ISS
- AS28_07372 (Eukaryotic translation initiation factor 2 subunit 1): located in, ISS
- AS28_12543: located in, ISS (part of pigmented layer of retina; part of outer plexiform layer of retina; part of retinal ganglion cell; part of camera-type eye photoreceptor cell)

cytoskeleton (cellular component, GO:0005856)
- AS28_05902 (Actin, cytoplasmic 1): located in, ISS

dendrite (cellular component, GO:0030425)
- AS28_04203: located in, ISS (part of midbrain; part of diencephalic nucleus; part of neuropil)
- AS28_07092: located in, ISS (part of midbrain; part of diencephalic nucleus; part of neuropil)

dense body (cellular component, GO:0097433)
- AS28_08436: located in, ISS
- AS28_05902: located in, ISS

extracellular region (cellular component, GO:0005576)
- AS28_00902: located in, ISS
- AS28_13192 (Thyroglobulin type-1 domain-containing protein): located in, ISS
- AS28_06098: located in, ISS
- AS28_01328: located in, ISS
- AS28_04326 (Prolactin): located in, ISS

filopodium (cellular component, GO:0030175)
- AS28_04464: located in, ISS (part of mesenchymal stem cell)

focal adhesion (cellular component, GO:0005925)
- AS28_08436: located in, ISS
- AS28_08249: located in, ISS
- AS28_05902: located in, ISS

inner dense plaque of desmosome (cellular component, GO:0090637)
- AS28_05959: located in, ISS
- AS28_08436: located in, ISS

lamellipodium (cellular component, GO:0030027)
- AS28_04464: located in, ISS (part of mesenchymal stem cell)
- AS28_08436: located in, ISS

lateral plasma membrane (cellular component, GO:0016328)
- AS28_08436: located in, ISS

membrane (cellular component, GO:0016020)
- AS28_09851: located in, ISS

nucleus (cellular component, GO:0005634)
- AS28_02141: located in, ISS
- AS28_05298: located in, ISS
- AS28_02802: located in, ISS
- AS28_05570 (Actin-related protein 6): located in, ISS
- AS28_07626 (Prospero domain-containing protein): located in, ISS
- AS28_00691: located in, ISS
- AS28_01969: located in, ISS
- AS28_00562: located in, ISS (part of left ovary; part of germinal epithelium of ovary; part of primordial ovarian follicle; part of granulosa cell layer; part of right ovary)

outer dense plaque of desmosome (cellular component, GO:0090636)
- AS28_05959: located in, ISS
- AS28_08436: located in, ISS

perikaryon (cellular component, GO:0043204)
- AS28_09656: located in, ISS
- AS28_04203: located in, ISS (part of midbrain; part of diencephalic nucleus; part of neuropil)
- AS28_07092: located in, ISS (part of midbrain; part of diencephalic nucleus; part of neuropil)

perinuclear region of cytoplasm (cellular component, GO:0048471)
- AS28_14612: located in, ISS
- AS28_01328: located in, ISS

photoreceptor outer segment (cellular component, GO:0001750)
- AS28_07482: located in, ISS (part of retina)

plasma membrane (cellular component, GO:0005886)
- AS28_01041: located in, ISS
- AS28_05959: located in, ISS
- AS28_13798 (Protein kinase C alpha type): located in, ISS
- AS28_05902: located in, ISS

sarcolemma (cellular component, GO:0042383)
- AS28_08436: located in, ISS

secretory granule (cellular component, GO:0030141)
- AS28_01328: located in, ISS

smooth muscle dense body (cellular component, GO:0030486)
- AS28_08436: located in, ISS

stress fiber (cellular component, GO:0001725)
- AS28_08436: located in, ISS
- AS28_08249: located in, ISS

terminal web (cellular component, GO:1990357)
- AS28_05959: located in, ISS
- AS28_08436: located in, ISS

transcription regulator complex (cellular component, GO:0005667)
- AS28_02257: part of, ISS
- AS28_05298: part of, ISS

zonula adherens (cellular component, GO:0005915)
- AS28_05959: located in, ISS
- AS28_08436: located in, ISS
